Organism: Homo sapiens
Source: Enrichr library Rare Diseases GeneRIF Gene Lists
Set type: genes associated with a disease
Resource: https://www.ncbi.nlm.nih.gov/gene/about-generif

Genes (24):
ACADS, BCKDHA, BCKDHB, ECHS1, EDNRB, FBP1, GCDH, GSS, HLCS, IVD, MCCC1, MCCC2, MLYCD, MMAA, MMACHC, MMUT, NAGS, PCCA, PCCB, SLC22A13, SLC47A1, SLC4A1, SUCLG1, TAFAZZIN

Set: Organic acidemia
